Organism: Mus musculus
Source: Rat Genome Database disease ontology annotations
Evidence codes: IAGP association of genotype and phenotype; ISO sequence orthology

Genes annotated directly (1):
- Mfsd8 (major facilitator superfamily domain containing 8): IAGP from MouseDO; ISO from CTD; ISO from OMIM; 1 more

Disease: neuronal ceroid lipofuscinosis 7
A neuronal ceroid lipofuscinosis that is characterized by late-infantile onset of symptoms (seizures or motor impairment followed by mental regression, myoclonus, speech impairment, loss of vision, and personality disorders) and has material basis in homozygous or compound heterozygous mutation in the MFSD8 gene on chromosome 4q28.
Identifier: DOID:0110722
Synonyms: CLN7
Parent terms: is a autosomal recessive disease; is a neuronal ceroid lipofuscinosis
